# Adenocarcinoma of esophagus

Organism: Homo sapiens
Source: miEAA, MNDR precursor

microRNAs (3):
hsa-mir-200a hsa-mir-223 hsa-mir-203a
